corpus
Caenorhabditis elegans, WormEnrichr library Anatomy AutoRIF Predicted zscore

Set type: genes predicted for the term from their co-expression with genes already linked to it

Genes (200):
nrsn-1, tyra-3, unc-14, exp-2, mec-4, F21C10.3, unc-58, marc-5, cah-2, nanp-1, unc-7, H01G02.3, unc-1, jip-1, tsp-7, snt-3, prhg-1, F54E4.3, snet-1, F10E7.9, unc-9, unc-17, mfsd-6, nlp-8, tig-2,
F54G2.1, Y119C1B.3, C06E7.2, T06G6.3, mec-18, flp-9, pgal-1, pitp-1, unc-103, unc-2, apt-9, K09E4.4, T12A7.2, hif-1, flp-19, nlp-99, trk-1, sul-2, amt-3, npr-18, lim-9, madd-4, ilys-4, tax-6, ptp-3,
ckr-2, daf-5, dop-2, C26D10.6, ncx-4, unc-43, rga-6, ida-1, lgc-58, mec-2, hlh-30, flp-15, lgc-56, T28D6.5, T06F4.1, dyn-1, pde-1, avr-14, gpcp-1, pde-4, nep-11, lgc-39, sto-2, abts-3, nrx-1,
seb-3, ubc-17, lite-1, glc-3, aex-3, rbf-1, twk-17, qui-1, nlp-17, Y73F8A.5, shk-1, glr-1, rab-3, pdf-1, cmk-1, cest-19, C29H12.6, C34B4.3, mec-7, unc-79, cal-4, drn-1, tpa-1, T27A10.2, ser-2,
gpr-158, nlp-18, snt-1, kcnl-1, tpan-1, acy-2, R13H4.5, cpna-5, F21D12.3, unc-108, kin-1, srsy-2, unc-13, unc-10, sphr-1, K05F1.6, kcnl-3, miz-1, R13H7.2, Y106G6G.2, F20D6.8, ptl-1, lron-5, egl-21, H10E21.5,
flp-27, jnk-1, nlp-14, unc-41, unc-25, tmem-132, gbb-2, snn-1, snt-4, sbt-1, inx-1, sipa-1, F28E10.1, nep-26, nssp-70, clh-2, npr-29, kvs-2, glb-24, syd-1, cah-6, pghm-1, nhr-1, cha-1, sad-1,
T09B9.3, znf-474, rgs-6, W05H12.1, arrd-17, R02D5.6, pdfr-1, sol-1, ilcr-1, lgc-38, unc-18, gar-2, dmsr-1, flp-1, dmsr-8, W02C12.2, unc-80, K02F2.5, F44G4.7, dgk-5, ZK265.7, fbxa-24, Y54G2A.26, glr-5, C46H11.10,
mec-9, ZC443.4, cdka-1, pll-1, ZK54.3, shl-1, ZC581.9, clip-1, tag-180, ndrr-2, lec-3, DH11.5, cle-1, oig-5, dop-5, ntc-1, npr-16, nlp-21, frm-8, npr-2, R05G6.10, cab-1, dop-3, nlp-13, twk-43
